Disease: Gastro-enteropancreatic neuroendocrine tumor
Species: Homo sapiens
Database: DisGeNET, curated associations
UMLS: C2930967
Class: Neoplastic Process

Associated genes (15):
- RUNX3 (RUNX family transcription factor 3): score 0.30; CTD; 1 papers
- CD86 (CD86 molecule): score 0.30; CTD; 1 papers
- CD53 (CD53 molecule): score 0.30; CTD; 1 papers
- GATA3 (GATA binding protein 3): score 0.30; CTD; 1 papers
- GFI1 (growth factor independent 1 transcriptional repressor): score 0.30; CTD; 1 papers
- IL2RB (interleukin 2 receptor subunit beta): score 0.30; CTD; 1 papers
- IL10 (interleukin 10): score 0.30; CTD; 1 papers
- CIITA (class II major histocompatibility complex transactivator): score 0.30; CTD; 1 papers
- NOTCH2 (notch receptor 2): score 0.30; CTD; 1 papers
- SERPINA1 (serpin family A member 1): score 0.30; CTD; 1 papers
- POU2F2 (POU class 2 homeobox 2): score 0.30; CTD; 1 papers
- PTPRC (protein tyrosine phosphatase receptor type C): score 0.30; CTD; 1 papers
- EOMES (eomesodermin): score 0.30; CTD; 1 papers
- IKZF1 (IKAROS family zinc finger 1): score 0.30; CTD; 1 papers
- IKZF3 (IKAROS family zinc finger 3): score 0.30; CTD; 1 papers
